Organism: Homo sapiens
Source: miEAA, Cellular miRNAome Highly expressed mature

microRNAs (12):
hsa-let-7a-5p, hsa-let-7f-5p, hsa-let-7i-5p, hsa-miR-126-5p, hsa-miR-146b-5p, hsa-miR-181a-5p, hsa-miR-191-5p, hsa-miR-21-5p, hsa-miR-22-3p, hsa-miR-26a-5p, hsa-miR-486-5p, hsa-miR-92a-3p

microRNA set: Highly expressed in Platelet
